Organism: Homo sapiens
Source: Enrichr library MAGMA Drugs and Diseases
Set type: genes mapped to variants associated with a trait
Resource: https://github.com/nybell/drugsets/tree/main/DATA/GENESETS

Genes (47):
- FZD8 (frizzled class receptor 8)
- NR1I3 (nuclear receptor subfamily 1 group I member 3)
- PRL (prolactin)
- BGLAP (bone gamma-carboxyglutamate protein)
- SCN11A (sodium voltage-gated channel alpha subunit 11)
- TNFRSF1B (TNF receptor superfamily member 1B)
- CYP1A1 (cytochrome P450 family 1 subfamily A member 1)
- CYP2C9 (cytochrome P450 family 2 subfamily C member 9)
- CYP1A2 (cytochrome P450 family 1 subfamily A member 2)
- CYP2C8 (cytochrome P450 family 2 subfamily C member 8)
- CYP2D6 (cytochrome P450 family 2 subfamily D member 6 (gene/pseudogene))
- HNF4A (hepatocyte nuclear factor 4 alpha)
- PRRC2A (proline rich coiled-coil 2A)
- SCN1A (sodium voltage-gated channel alpha subunit 1)
- HLA-B (major histocompatibility complex, class I, B)
- BAG6 (BAG cochaperone 6)
- SCN10A (sodium voltage-gated channel alpha subunit 10)
- HLA-DQB1 (major histocompatibility complex, class II, DQ beta 1)
- ABCC2 (ATP binding cassette subfamily C member 2)
- LTA (lymphotoxin alpha)
- NR1I2 (nuclear receptor subfamily 1 group I member 2)
- CYP3A5 (cytochrome P450 family 3 subfamily A member 5)
- SCN5A (sodium voltage-gated channel alpha subunit 5)
- AR (androgen receptor)
- NR3C1 (nuclear receptor subfamily 3 group C member 1)
- GABRA1 (gamma-aminobutyric acid type A receptor subunit alpha1)
- CYP2A6 (cytochrome P450 family 2 subfamily A member 6)
- HLA-A (major histocompatibility complex, class I, A)
- HLA-DRB1 (major histocompatibility complex, class II, DR beta 1)
- MTHFR (methylenetetrahydrofolate reductase)
- GGT1 (gamma-glutamyltransferase 1)
- EPHX1 (epoxide hydrolase 1)
- TNF (tumor necrosis factor)
- HSPA1A (heat shock protein family A (Hsp70) member 1A)
- SCN2A (sodium voltage-gated channel alpha subunit 2)
- POU5F1 (POU class 5 homeobox 1)
- HSPA1L (heat shock protein family A (Hsp70) member 1 like)
- SCN7A (sodium voltage-gated channel alpha subunit 7)
- CYP2C19 (cytochrome P450 family 2 subfamily C member 19)
- UGT2B7 (UDP glucuronosyltransferase family 2 member B7)
- CYP3A4 (cytochrome P450 family 3 subfamily A member 4)
- SCN8A (sodium voltage-gated channel alpha subunit 8)
- SCN9A (sodium voltage-gated channel alpha subunit 9)
- SCN3A (sodium voltage-gated channel alpha subunit 3)
- CYP2B6 (cytochrome P450 family 2 subfamily B member 6)
- RALBP1 (ralA binding protein 1)
- SCN4A (sodium voltage-gated channel alpha subunit 4)

Gene set: Seizures
